Set: TG(22:4(7Z,10Z,13Z,16Z)/22:0/22:6(4Z,7Z,10Z,13Z,16Z,19Z))
Species: Homo sapiens
Database: Harmonizome dataset HMDB Metabolites of Enzymes
Link: http://www.hmdb.ca/metabolites/HMDB54692
Set type: metabolite
Association: protein-metabolite associations by manual literature curation
Measurement: association by literature curation

Genes (34):
APOA1 APOA4 APOA5 APOB APOC3 APOE CD36 CEL CES1 CETP CPT1A CPT1B CPT2 DGAT1 DGAT2 LIPA LIPC LIPE LIPF LIPG LPL MGLL MOGAT1 MOGAT2 MOGAT3
MTTP P4HB PLB1 PNLIP PNLIPRP1 PNLIPRP2 PNPLA3 PNPLA4 SLC27A1
